# ZNF121

Organism: Homo sapiens
Source: Harmonizome dataset Pathway Commons Protein-Protein Interactions
Set type: interacting protein
Association: protein-protein associations from low-throughput or high-throughput protein-protein interaction data
Measurement: association by data aggregation

zinc finger protein 121.  (NCBI Entrez Gene Database, 7675)

Genes (220):
SQSTM1, GTF3C1, HNRNPF, PTPN14, IDH3B, MAX, H2BC13, SQOR, MYO9B, TUBGCP2, COPG2, MRPS34, IGF2BP1, TCP1, LMNA, MYC, IQGAP2, YWHAB, NEK9, PPP1CA, PLK1, MRPS22, DNAJA2, SARS1, ALDH1B1,
IPO7, XPO1, TUBG1, MSH2, PSMA5, PSMA2, ELP1, CCT5, ABCB7, CCT8, EIF3E, ATP2A2, TTC27, CCT2, MARS1, NUCLEOLIN, IPO4, TOP2A, FANCD2, SLC25A13, NDUFA5, EFTUD2, HASPIN, EIF4ENIF1, EP400,
MSH3, ERCC3, TRIM28, RPN1, KPNB1, IDH3A, ATP1A1, DNAJA3, RUVBL2, PSMD2, SUCLG1, PSMC2, RPN2, SNRNP200, GTF3C3, PSMA7, HSPD1, NDUFS2, IPO13, SLC25A12, ALDH18A1, C1QBP, LONP1, DPM1, SLC25A1,
PSMC4, GTF3C2, PSMC1, CHTF18, UBE3C, CHD4, NDUFS1, LRPPRC, TRRAP, SHOC2, MOGS, PSMB3, NDUFA8, CCN1, TUBA4A, SMARCA5, PSMB4, XPOT, EEF1G, MSH6, ARL1, GTF2I, MYBBP1A, WDR77, DNAJB6,
IRAK1, ACOT8, SMC2, RNGTT, CCT3, HUWE1, IQGAP3, PPP6C, PRPF6, RNH1, YWHAE, EIF4A1, DYNC1H1, BCR, PELO, XRCC5, XRN1, PSMA1, P4HA1, PSMC3, PPT1, SMARCC1, CDK1, AKAP8L, GTF3C4,
SMC4, ATP5MF, RANBP2, ZNF281, PSMB5, OAT, XRCC6, AASS, GCN1, DDX52, MAPKAP1, DDX20, ARF4, ACTL6A, TMPO, DDX1, SPTLC1, PSMC6, KPNA4, MYO9A, NUP133, PSMD4, ASS1, TOP1, PSMA4,
NUP153, DDX3X, SEC61A1, KPNA2, CEPT1, NOP56, RAF1, HDAC1, NDUFS3, UBR2, FBXW7, PTGES2, GANAB, PCBP1, UBC, CCT6A, IGF2BP2, HDAC2, HNRNPA0, CSE1L, MYO5C, PSMB1, BARD1, MMS19, RPP30,
HSPH1, POLD1, EIF3I, POLE, HELLS, HADHB, SKP1, HIGD1A, PRKDC, U2SURP, RFC5, PSMA3, DHX15, SLC25A11, COPG1, YWHAQ, DIMT1, PLOD3, GCDH, ETFA, PSMD3, PSME4, POLR2A, IDH3G, FBXW8,
TRMT1L, NONO, SLIT2, RUVBL1, XPO5, RFC2, POLR2B, RFC3, CCT4, ATP5F1C, AKAP8, ARHGEF2, MCM7, FBL, SSR4, IRS4, IPO9, HNRNPK, HSPB1, HACL2

Link: http://www.ncbi.nlm.nih.gov/gene/7675
